# alpha-tubulin binding

Organism: Canis lupus familiaris
Source: Gene Ontology annotations
Aspect: molecular function
Evidence codes: IBA biological aspect of ancestor; IEA electronic annotation

Binding to the microtubule constituent protein alpha-tubulin.

Genes annotated directly (5):
- TBCEL (tubulin folding cofactor E like): enables, IBA
- TRAPPC14 (trafficking protein particle complex subunit 14): enables, IEA; IBA
- TBCE (tubulin folding cofactor E): enables, IBA
- DNAL1 (dynein axonemal light chain 1): enables, IBA; IEA
- FAM110C (family with sequence similarity 110 member C): enables, IBA; IEA

Genes annotated directly: enables, IEA (20):
ARL4C, ARL8B, CAV3, DIP2B, EFHC1, EML4, HDAC6, HSPH1, INO80, NDEL1, PACRG, RACGAP1, SETD2, SNCA, SPAST, SPMIP6, TBCB, TTLL7, WASHC1, WIPF3

Identifier: GO:0043014
Synonyms: alpha tubulin binding
Parent terms: is a tubulin binding
